Organism: Homo sapiens
Source: Human Phenotype Ontology gene annotations (part 2 of 2)

Genes with this phenotype in their diseases, continued:
- CCDC22: 3C syndrome (ORPHA:7, occasional)
- GTF2I: Williams syndrome (ORPHA:904, frequent)
- TBX1 (T-box transcription factor 1): velocardiofacial syndrome (OMIM:192430, 3/38); 22q11.2 deletion syndrome (ORPHA:567, occasional); DiGeorge syndrome (OMIM:188400)
- SHOC2: Noonan syndrome-like disorder with loose anagen hair 1 (OMIM:607721, 1/4)
- DVL3: Autosomal dominant Robinow syndrome (ORPHA:3107, occasional)
- HES7: Autosomal recessive spondylocostal dysostosis (ORPHA:2311, occasional)
- C1S: Ehlers-Danlos syndrome, periodontal type 2 (OMIM:617174)
- KDM6B: neurodevelopmental disorder with coarse facies and mild distal skeletal abnormalities (OMIM:618505, 2/2)
- EFEMP1: cutis laxa, autosomal recessive, type 1d (OMIM:620780, 4/4)
- MID1: X-linked Opitz G/BBB syndrome (OMIM:300000, 1/7); Opitz GBBB syndrome (ORPHA:2745, occasional)
- TBL2: Williams syndrome (ORPHA:904, frequent)
- SKIC2: Trichohepatoenteric syndrome (ORPHA:84064, very rare)
- SETBP1: Schinzel-Giedion syndrome (ORPHA:798, very rare)
- PLD1: cardiac valvular defect, developmental (OMIM:212093)
- FEM1B: neurodevelopmental disorder with behavioral, ear, and skeletal abnormalities (OMIM:621263, 2/5)
- RIC1: Catifa syndrome (OMIM:618761, 2/8)
- TBX3: ulnar-mammary syndrome (OMIM:181450)
- KIF7: Acrocallosal syndrome (ORPHA:36, occasional); acrocallosal syndrome (OMIM:200990, frequent); Macrocephaly with Multiple Epiphyseal Dysplasia and Distinctive Facies (OMIM:607131)
- LFNG: Autosomal recessive spondylocostal dysostosis (ORPHA:2311, occasional)
- PLOD2: Bruck syndrome 2 (OMIM:609220)
- STRA6 (signaling receptor and transporter of retinol STRA6): microphthalmia, syndromic 9 (OMIM:601186)
- SATB2: chromosome 2q32-q33 deletion syndrome (OMIM:612313)
- BUD23: Williams syndrome (ORPHA:904, frequent)
- BCL11A: 2p15p16.1 microdeletion syndrome (ORPHA:261349, occasional)
- NOTCH2 (notch receptor 2): acroosteolysis dominant type (OMIM:102500, 1/9); Hajdu-Cheney syndrome (ORPHA:955, occasional)
- SEC31A: neurodevelopmental disorder with spastic quadriplegia, optic atrophy, seizures, and structural brain anomalies (OMIM:618651, 1/2)
- GTF2IRD2 (GTF2I repeat domain containing 2): Williams syndrome (ORPHA:904, frequent)
- MAT2A: Familial thoracic aortic aneurysm and aortic dissection (ORPHA:91387, occasional)
- DPH2: Craniofacial dysplasia-short stature-ectodermal anomalies-intellectual disability syndrome (ORPHA:459061, occasional)
- PACS1: Schuurs-Hoeijmakers syndrome (ORPHA:329224, occasional)
- CREBBP: Menke-Hennekam syndrome 1 (OMIM:618332, 3/24); Menke-Hennekam syndrome (ORPHA:592574, occasional)
- HIRA: 22q11.2 deletion syndrome (ORPHA:567, occasional)
- COL5A2: Classical Ehlers-Danlos syndrome (ORPHA:287, occasional)
- BRPF1: Distal deletion 3p syndrome (ORPHA:1620, occasional)
- APC2: Sotos syndrome (ORPHA:821, very rare)
- ARID1A: intellectual disability, autosomal dominant 14 (OMIM:614607, 1/3)
- BRF1: Cerebellar-facial-dental syndrome (ORPHA:444072, occasional)
- SET: intellectual developmental disorder, autosomal dominant 58 (OMIM:618106, 1/5)
- CHST3: Larsen-like syndrome, B3GAT3 type (OMIM:245600, occasional)
- SLC37A4: congenital disorder of glycosylation, type IIw (OMIM:619525, 1/1)
- ADAMTS15: arthrogryposis, distal, type 12 (OMIM:620545, 2/5)
- CACHD1: Davis-Wells syndrome (OMIM:621566, 1/1)
- FGFR1: osteoglophonic dysplasia (OMIM:166250); Osteoglosphonic dysplasia (ORPHA:2645, occasional)
- CSNK2A1: Okur-Chung neurodevelopmental syndrome (OMIM:617062, 1/5)
- ZFX: intellectual developmental disorder, X-linked, syndromic 37 (OMIM:301118, 13/18)
- G6PC3: autosomal recessive severe congenital neutropenia due to G6PC3 deficiency (OMIM:612541, 1/12)
- GLI3: Pallister-Hall syndrome (ORPHA:672, occasional); Acrocallosal syndrome (ORPHA:36, occasional); Greig cephalopolysyndactyly syndrome (OMIM:175700, 3/11)
- GALNS: mucopolysaccharidosis type 4A (OMIM:253000)
- OFD1: Simpson-Golabi-Behmel syndrome type 2 (OMIM:300209, 1/3)
- FBXL4: mitochondrial DNA depletion syndrome 13 (OMIM:615471, 1/1)
- GTF2IRD1: Williams syndrome (ORPHA:904, frequent)
- DLL3: Autosomal recessive spondylocostal dysostosis (ORPHA:2311, occasional)
- AMH: Persistent Müllerian duct syndrome (ORPHA:2856, frequent); persistent Mullerian duct syndrome (OMIM:261550)
- B3GAT3: Larsen-like syndrome, B3GAT3 type (OMIM:245600, occasional)
- LRPPRC: congenital lactic acidosis, Saguenay-Lac-Saint-Jean type (OMIM:220111, 1/10)
- ALDH18A1: Autosomal dominant cutis laxa (ORPHA:90348, frequent); ALDH18A1-related de Barsy syndrome (OMIM:219150)
- CBS: classic homocystinuria (OMIM:236200)
- ATP7A: Menkes disease (ORPHA:565, very frequent); Occipital horn syndrome (ORPHA:198, occasional)
- TRIM33: Dislocation of the hip-dysmorphism syndrome (ORPHA:2412, occasional)
- SLC2A10: Arterial tortuosity syndrome (ORPHA:3342, frequent); arterial tortuosity syndrome (OMIM:208050, 8/15)
- STX1A: Williams syndrome (ORPHA:904, frequent)
- FZD2: Autosomal dominant Robinow syndrome (ORPHA:3107, occasional)
- PPP2CA: Houge-Janssens syndrome 3 (OMIM:618354, 1/16)
- FANCB: VACTERL with hydrocephalus (ORPHA:3412, occasional)
- SUZ12: Weaver syndrome (ORPHA:3447, frequent)
- RTL1: Kagami-Ogata syndrome due to maternal 14q32.2 microdeletion (ORPHA:254528, frequent)
- MDFIC (MyoD family inhibitor domain containing): lymphatic malformation 12 (OMIM:620014, 2/5)
- CLCN4: CLCN4-related X-linked intellectual disability syndrome (ORPHA:485350, very rare)
- PIGQ: developmental and epileptic encephalopathy, 77 (OMIM:618548, 1/1)
- DMRT2: spondylocostal dysostosis 7 (OMIM:621523, 1/1)
- CC2D2A: Joubert syndrome with hepatic defect (ORPHA:1454, occasional)
- TP63: Classic bladder exstrophy (ORPHA:93930, frequent)
- TXNL4A (thioredoxin like 4A): choanal atresia-hearing loss-cardiac defects-craniofacial dysmorphism syndrome (OMIM:608572, 2/14)
- THSD4: Familial thoracic aortic aneurysm and aortic dissection (ORPHA:91387, occasional)
- NOTCH1: Adams-Oliver syndrome 5 (OMIM:616028, 1/6)
- FKBP6 (FKBP prolyl isomerase family member 6 (inactive)): Williams syndrome (ORPHA:904, frequent)
- GRIN2B: intellectual developmental disorder, autosomal dominant 6, with or without seizures (OMIM:613970, 1/6)
- GPC4: Simpson-Golabi-Behmel syndrome (ORPHA:373, frequent)
- MED12: FG syndrome type 1 (ORPHA:93932, frequent); FG syndrome 1 (OMIM:305450, 3/10); blepharophimosis - intellectual disability syndrome, MKB type (OMIM:300895, 1/5)
- TUBB: Multiple benign circumferential skin creases on limbs (ORPHA:2505, occasional)
- SGSH: mucopolysaccharidosis type 3A (OMIM:252900, 26/53)
- IFT122: cranioectodermal dysplasia 1 (OMIM:218330, 4/11)
- VPS37D: Williams syndrome (ORPHA:904, frequent)
- MAN2B2: Congenital disorder of glycosylation, type 1EE (OMIM:621140, 1/1)
- TGFBR1: Loeys-Dietz syndrome 1 (OMIM:609192, 2/2); Familial thoracic aortic aneurysm and aortic dissection (ORPHA:91387, occasional)
- PLOD1: Ehlers-Danlos syndrome, kyphoscoliotic type 1 (OMIM:225400); Kyphoscoliotic Ehlers-Danlos syndrome due to lysyl hydroxylase 1 deficiency (ORPHA:1900, occasional)
- TASP1: Suleiman-El-Hattab syndrome (OMIM:618950, 1/4)
- HMGA2: Silver-Russell syndrome due to a point mutation (ORPHA:397590, occasional)
- RAP1B: thrombocytopenia 11 with multiple congenital anomalies and dysmorphic facies (OMIM:620654, 1/5)
- AUTS2: Autism spectrum disorder due to AUTS2 deficiency (ORPHA:352490, occasional); autism spectrum disorder due to AUTS2 deficiency (OMIM:615834, 1/21)
- CUL4B (cullin 4B): X-linked intellectual disability, Cabezas type (ORPHA:85293, very frequent)
- BRAT1: neonatal-onset encephalopathy with rigidity and seizures (OMIM:614498)
- TMEM70: mitochondrial complex V (ATP synthase) deficiency, nuclear type 2 (OMIM:614052)
- SMARCC2: Coffin-Siris syndrome 8 (OMIM:618362, 3/15)
- ERI1: Hoxha-Aliu syndrome (OMIM:620662, 1/1)
- SLC10A7 (solute carrier family 10 member 7): short stature, amelogenesis imperfecta, and skeletal dysplasia with scoliosis (OMIM:618363, 3/5)
- FBXW11: neurodevelopmental, jaw, eye, and digital syndrome (OMIM:618914, 1/7)
- ARSB: mucopolysaccharidosis type 6 (OMIM:253200, 8/28)
- GLB1 (galactosidase beta 1): GM1 gangliosidosis type 1 (OMIM:230500); mucopolysaccharidosis type 4B (OMIM:253010)
- MTFMT: combined oxidative phosphorylation defect type 15 (OMIM:614947, 1/3)
- DICER1: global developmental delay - lung cysts - overgrowth - Wilms tumor syndrome (OMIM:618272, 1/2)
- FBLN5: Autosomal dominant cutis laxa (ORPHA:90348, frequent); Autosomal recessive cutis laxa type 1 (ORPHA:90349, frequent); cutis laxa, autosomal recessive, type 1A (OMIM:219100, 1/2)
- SIN3A: chromosome 15q24 deletion syndrome (OMIM:613406)
- DPYSL5: 3C syndrome (ORPHA:7, occasional)
- DVL1: autosomal dominant Robinow syndrome 1 (OMIM:180700); Autosomal dominant Robinow syndrome (ORPHA:3107, occasional)
- GPHN: hyperekplexia 1 (OMIM:149400)
- TGFB2: Loeys-Dietz syndrome 4 (OMIM:614816, 26/42); Familial thoracic aortic aneurysm and aortic dissection (ORPHA:91387, occasional)
- DLX4: orofacial cleft 15 (OMIM:616788, 1/2)
- CDKN1C: Silver-Russell syndrome due to a point mutation (ORPHA:397590, occasional)
- SH3PXD2B: Frank-Ter Haar syndrome (ORPHA:137834, occasional)
- PIGL: CHIME syndrome (OMIM:280000, 1/2)
- SMARCA2: intellectual disability-sparse hair-brachydactyly syndrome (OMIM:601358, 2/3)
- FKBP14: Ehlers-Danlos syndrome, kyphoscoliotic type, 2 (OMIM:614557, 1/7)
- KMT2C: Kleefstra syndrome due to a point mutation (ORPHA:261652, occasional)
- TGFB3: Rienhoff syndrome (OMIM:615582, 4/43); Familial thoracic aortic aneurysm and aortic dissection (ORPHA:91387, occasional)
- AEBP1: Ehlers-Danlos syndrome, classic-like, 2 (OMIM:618000, 1/3); Classical-like Ehlers-Danlos syndrome type 2 (ORPHA:536532, occasional)
- LDHD: Lactic Aciduria due to D-Lactic Acid (OMIM:245450)
- KCNQ1OT1 (KCNQ1 opposite strand/antisense transcript 1): Isolated hemihyperplasia (ORPHA:2128, occasional)
- XPO1: 2p15p16.1 microdeletion syndrome (ORPHA:261349, occasional)
- SKIC3: Trichohepatoenteric syndrome (ORPHA:84064, very rare)
- VPS35L: 3C syndrome (ORPHA:7, occasional)
- TAF4: intellectual developmental disorder, autosomal dominant 73 (OMIM:620450, 1/1)
- SMARCB1 (SWI/SNF related BAF chromatin remodeling complex subunit B1): intellectual disability, autosomal dominant 15 (OMIM:614608, 2/4)
- FOXE3 (forkhead box E3): Familial thoracic aortic aneurysm and aortic dissection (ORPHA:91387, occasional)
- UFD1: 22q11.2 deletion syndrome (ORPHA:567, occasional)
- DGCR6: velocardiofacial syndrome (OMIM:192430, 3/38)
- GDF11: vertebral hypersegmentation and orofacial anomalies (OMIM:619122, 3/6)
- WDR19: asphyxiating thoracic dystrophy 5 (OMIM:614376, 1/1)
- ATP1A2 (ATPase Na+/K+ transporting subunit alpha 2): fetal akinesia, respiratory insufficiency, microcephaly, polymicrogyria, and dysmorphic facies (OMIM:619602, 1/3)
- GZF1: joint laxity, short stature, and myopia (OMIM:617662, 1/5)
- PYCR1: autosomal recessive cutis laxa type 2B (OMIM:612940, 1/3); PYCR1-related de Barsy syndrome (OMIM:614438, 1/1)
- FAAP100: Fanconi anemia complementation group X (OMIM:621258, 1/3)
- AHDC1: AHDC1-related intellectual disability - obstructive sleep apnea - mild dysmorphism syndrome (OMIM:615829, 3/9)
- P3H1: osteogenesis imperfecta type 8 (OMIM:610915, 1/5)
- B3GLCT: Peters plus syndrome (ORPHA:709, occasional)
- ISL1: Classic bladder exstrophy (ORPHA:93930, frequent)
- POLR1A: acrofacial dysostosis Cincinnati type (OMIM:616462, 1/1)
- CDC42: Takenouchi-Kosaki syndrome (OMIM:616737, occasional); Takenouchi-Kosaki syndrome (ORPHA:487796, occasional)
- ATP6V0A2: Wrinkly skin syndrome (ORPHA:2834, very frequent); wrinkly skin syndrome (OMIM:278250); autosomal recessive cutis laxa type 2A (OMIM:219200); 1 more
- DYRK1A: DYRK1A-related intellectual disability syndrome due to 21q22.13q22.2 microdeletion (ORPHA:268261, occasional)
- TRAF7: cardiac, facial, and digital anomalies with developmental delay (OMIM:618164, 7/42)
- RIPPLY2: Autosomal recessive spondylocostal dysostosis (ORPHA:2311, occasional)
- MYH11: Familial thoracic aortic aneurysm and aortic dissection (ORPHA:91387, occasional)
- SMAD2: Loeys-Dietz syndrome 6 (OMIM:619656, 5/11); Familial thoracic aortic aneurysm and aortic dissection (ORPHA:91387, occasional)
- KDM3B: Diets-Jongmans syndrome (OMIM:618846, 2/16)
- GP1BB: 22q11.2 deletion syndrome (ORPHA:567, occasional)
- GATA4 (GATA binding protein 4): testicular anomalies with or without congenital heart disease (OMIM:615542, 3/3)
- ACTA2: Familial thoracic aortic aneurysm and aortic dissection (ORPHA:91387, occasional)
- BCR (BCR activator of RhoGEF and GTPase): Distal 22q11.2 microdeletion syndrome (ORPHA:261330, occasional)
- TMCO1 (transmembrane and coiled-coil domains 1): craniofacial dysmorphism, skeletal anomalies, and impaired intellectual development 1 (OMIM:213980)
- PRDM5: brittle cornea syndrome 2 (OMIM:614170, 1/8)
- MAPK1: Distal 22q11.2 microdeletion syndrome (ORPHA:261330, occasional)
- MED25: congenital cataract-microcephaly-nevus flammeus simplex-severe intellectual disability syndrome (OMIM:616449, 1/6); Basel-Vanagaite-Smirin-Yosef syndrome (ORPHA:464738, occasional)
- NCF1: Williams syndrome (ORPHA:904, frequent)
- NIPBL: Cornelia de Lange syndrome 1 (OMIM:122470, 1/6)
- ATP6V1E1: Autosomal recessive cutis laxa type 2, classic type (ORPHA:357074, frequent)
- EIF4H: Williams syndrome (ORPHA:904, frequent)
- PIK3R1: SHORT syndrome (ORPHA:3163, very frequent)
- H19: Isolated hemihyperplasia (ORPHA:2128, occasional)
- DSE: Musculocontractural Ehlers-Danlos syndrome (ORPHA:2953, very rare); Ehlers-Danlos syndrome, musculocontractural type 2 (OMIM:615539, 1/1)
- RNU4-2: neurodevelopmental disorder with hypotonia, brain anomalies, distinctive facies, and absent language (OMIM:620851, 2/11)
- TNRC6B: global developmental delay with speech and behavioral abnormalities (OMIM:619243, 2/17)
- PAN2: developmental delay with variable cardiac and renal congenital anomalies and dysmorphic facies (OMIM:621384, 2/2)
- TBX6: Autosomal recessive spondylocostal dysostosis (ORPHA:2311, occasional)
- PIEZO2: Arthrogryposis-oculomotor limitation-electroretinal anomalies syndrome (ORPHA:1154, frequent); Marden-Walker syndrome (OMIM:248700)
- PRKG1: Familial thoracic aortic aneurysm and aortic dissection (ORPHA:91387, occasional)
- LTBP4: cutis laxa with severe pulmonary, gastrointestinal and urinary anomalies (OMIM:613177, 2/4)
- OCRL: Oculocerebrorenal syndrome of Lowe (ORPHA:534, occasional)
- IPO8 (importin 8): VISS syndrome (OMIM:619472, 6/19)

Genes in whose patients this phenotype was looked for and not seen (10):
- KRAS (KRas proto-oncogene, GTPase): cardiofaciocutaneous syndrome 1 (OMIM:115150, 0/1)
- DVL1 : autosomal dominant Robinow syndrome 2 (OMIM:616331, 0/9)
- PIK3R1 : SHORT syndrome (OMIM:269880, 0/8)
- KMT2D (lysine methyltransferase 2D): Kabuki syndrome 1 (OMIM:147920, 0/6)
- MAP2K1 (mitogen-activated protein kinase kinase 1): cardiofaciocutaneous syndrome 1 (OMIM:115150, 0/1)
- DONSON (DNA replication fork stabilization factor DONSON): Meier-Gorlin syndrome 10 (OMIM:621528, 0/2)
- KDM6A (lysine demethylase 6A): Kabuki syndrome 1 (OMIM:147920, 0/6)
- IFT140 : Cranioectodermal dysplasia 5 (OMIM:621180, 0/1)
- MAP2K2 (mitogen-activated protein kinase kinase 2): cardiofaciocutaneous syndrome 1 (OMIM:115150, 0/1)
- BRAF (B-Raf proto-oncogene, serine/threonine kinase): cardiofaciocutaneous syndrome 1 (OMIM:115150, 0/1)

Phenotype: Inguinal hernia
Protrusion of the contents of the abdominal cavity through the inguinal canal.
Identifier: HP:0000023
Parent terms: is a Hernia of the abdominal wall
